# L-tyrosine biosynthetic process

Organism: Gallus gallus
Source: Gene Ontology annotations
Aspect: biological process
Evidence codes: IBA biological aspect of ancestor

The chemical reactions and pathways resulting in the formation of tyrosine, an aromatic amino acid, 2-amino-3-(4-hydroxyphenyl)propanoic acid.

Genes annotated directly (1):
- PAH (phenylalanine hydroxylase): involved in, IBA

Identifier: GO:0006571
Synonyms: tyrosine anabolism; tyrosine biosynthesis; tyrosine formation; tyrosine synthesis
Parent terms: is a aromatic amino acid biosynthetic process; is a erythrose 4-phosphate/phosphoenolpyruvate family amino acid biosynthetic process
